diterpenoid metabolic process
Rattus norvegicus, Gene Ontology annotations

The chemical reactions and pathways involving diterpenoid compounds, terpenoids with four isoprene units.

Identifier: GO:0016101
Synonyms: diterpenoid metabolism
Parent terms: is a terpenoid metabolic process
Child terms with annotated genes: retinoid metabolic process (89); diterpenoid biosynthetic process (11); diterpenoid catabolic process (4); phytol metabolic process (2)
Aspect: biological process
Evidence codes: IEP expression pattern; ISO sequence orthology

Genes annotated directly (6):
- Egfr (epidermal growth factor receptor): involved in, IEP PMID:21448670
- Srd5a1 (steroid 5 alpha-reductase 1): involved in, IEP PMID:14997014
- Fabp1 (fatty acid binding protein 1): acts upstream of or within, ISO
- Crh (corticotropin releasing hormone): involved in, IEP PMID:21664419
- Scp2 (sterol carrier protein 2): acts upstream of or within, ISO
- Pgr (progesterone receptor): involved in, IEP PMID:8344215

Further genes annotated to more specific terms (90):
- Lipa (lipase A, lysosomal acid type)
- Rarres2 (retinoic acid receptor responder 2)
- Rdh7 (retinol dehydrogenase 7)
- Akr1b1 (aldo-keto reductase family 1 member B1)
- Ttr (transthyretin)
- Lipe (lipase E, hormone sensitive type)
- Abca4 (ATP binding cassette subfamily A member 4)
- Rdh10 (retinol dehydrogenase 10)
- Rdh14 (retinol dehydrogenase 14)
- Cyp2w1 (cytochrome P450, family 2, subfamily w, polypeptide 1)
- Lrat (lecithin retinol acyltransferase)
- Ces2e (carboxylesterase 2E)
- Cyp2c11 (cytochrome P450, subfamily 2, polypeptide 11)
- Ces1f (carboxylesterase 1F)
- Rpe65 (retinoid isomerohydrolase RPE65)
- Dhrs2 (dehydrogenase/reductase 2)
- Akr1b15 (aldo-keto reductase family 1 member B15)
- Cyp2s1 (cytochrome P450, family 2, subfamily s, polypeptide 1)
- Akr1c1 (aldo-keto reductase family 1, member C1)
- Akr1b10 (aldo-keto reductase family 1 member B10)
- Bco2 (beta-carotene oxygenase 2)
- Dgat2 (diacylglycerol O-acyltransferase 2)
- Aox1 (aldehyde oxidase 1)
- Pnpla4 (patatin like domain 4, phospholipase and triacylglycerol lipase)
- Ces1a (carboxylesterase 1A)
- Dhrs3 (dehydrogenase/reductase 3)
- Rdh11 (retinol dehydrogenase 11)
- Ces2a (carboxylesterase 2A)
- Plb1 (phospholipase B1)
- Adh6 (alcohol dehydrogenase 6 (class V))
- Dhrs7 (dehydrogenase/reductase 7)
- Cyp26c1 (cytochrome P450, family 26, subfamily C, polypeptide 1)
- Aldh1a1 (aldehyde dehydrogenase 1 family, member A1)
- Gusb (glucuronidase, beta)
- Adh1c (alcohol dehydrogenase 1C (class I), gamma polypeptide)
- Ces2c (carboxylesterase 2C)
- Ldlr (low density lipoprotein receptor)
- Pnpla2 (patatin like domain 2, triacylglycerol lipase)
- Cyp1a1 (cytochrome P450, family 1, subfamily a, polypeptide 1)
- Sdr16c5 (short chain dehydrogenase/reductase family 16C, member 5)
- Ces2f (carboxylesterase 2F)
- Ces1c (carboxylesterase 1C)
- Cel (carboxyl ester lipase)
- Ces2i (carboxylesterase 2I)
- Adh4 (alcohol dehydrogenase 4 (class II), pi polypeptide)
- Rbp2 (retinol binding protein 2)
- Cyp3a9 (cytochrome P450, family 3, subfamily a, polypeptide 9)
- Aldh8a1 (aldehyde dehydrogenase 8 family, member A1)
- Rdh16 (retinol dehydrogenase 16)
- Ces1d (carboxylesterase 1D)
- Clps (colipase)
- Rbp1 (retinol binding protein 1)
- Lpl (lipoprotein lipase)
- Aldh1a7 (aldehyde dehydrogenase family 1, subfamily A7)
- Cyp26b1 (cytochrome P450, family 26, subfamily b, polypeptide 1)
- Rdh13 (retinol dehydrogenase 13)
- Cyp1a2 (cytochrome P450, family 1, subfamily a, polypeptide 2)
- Adh6a (alcohol dehydrogenase 6A (class V))
- Retsat (retinol saturase)
- Ces2j (carboxylesterase 2J)
- Bco1 (beta-carotene oxygenase 1)
- Adh7 (alcohol dehydrogenase 7 (class IV), mu or sigma polypeptide)
- Cyp1b1 (cytochrome P450, family 1, subfamily b, polypeptide 1)
- Ces2el1 (carboxylesterase 2E like 1)
- Dhrs4 (dehydrogenase/reductase 4)
- Aldh1a2 (aldehyde dehydrogenase 1 family, member A2)
- Aldh1a3 (aldehyde dehydrogenase 1 family, member A3)
- Ces1dl1 (carboxylesterase 1D like 1)
- Ces1e (carboxylesterase 1E)
- Pnlip (pancreatic lipase)
- Aldh3a2 (aldehyde dehydrogenase 3 family, member A2)
- Rdh12 (retinol dehydrogenase 12)
- Rbp4 (retinol binding protein 4)
- Dgat1 (diacylglycerol O-acyltransferase 1)
- Rdh8 (retinol dehydrogenase 8)
- Ces2h (carboxylesterase 2H)
- Cyp2d4 (cytochrome P450, family 2, subfamily d, polypeptide 4)
- Cyp2j4 (cytochrome P450, family 2, subfamily j, polypeptide 4)
- Cesl1 (carboxylesterase-like 1)
- Hsd17b6 (hydroxysteroid (17-beta) dehydrogenase 6)
- Cyp26a1 (cytochrome P450, family 26, subfamily a, polypeptide 1)
- Rdh5 (retinol dehydrogenase 5)
- Awat2 (acyl-CoA wax alcohol acyltransferase 2)
- Crabp2 (cellular retinoic acid binding protein 2)
- Pecr (peroxisomal trans-2-enoyl-CoA reductase)
- Akr1c3 (aldo-keto reductase family 1, member C3)
- Adh5 (alcohol dehydrogenase 5 (class III), chi polypeptide)
- Cyp3a2 (cytochrome P450, family 3, subfamily a, polypeptide 2)
- Dhrs9 (dehydrogenase/reductase 9)
- Rgr (retinal G protein coupled receptor)
